GAD Gene-Disease Associations
Organism: Homo sapiens
Source: Harmonizome
Gene-disease associations curated from genetic association studies

## epilepsy, temporal lobe; memory disorders
disease cluster belonging to disease group neurological (Genetic Association Database)
Genes: APOE

## hepatitis b vaccination, humoral immune response
disease cluster belonging to disease group infection (Genetic Association Database)
Genes: HLA-DQB1, HLA-DRB1

## alpha 1-antitrypsin deficiency; pulmonary disease, chronic obstructive; pulmonary emphysema
disease cluster belonging to disease group unknown (Genetic Association Database)
Genes: SERPINA1

## breast neoplasms; chromosome breakage; dna damage; mammary neoplasms
disease cluster belonging to disease group cancer (Genetic Association Database)
Genes: BRCA1

## fetal membranes, premature rupture; premature birth; uterine prolapse
disease cluster belonging to disease group unknown (Genetic Association Database)
Genes: LOXL1

## adenocarcinoma; esophageal neoplasms; stomach neoplasms
disease cluster belonging to disease group cancer (Genetic Association Database)
Genes: CD14, IGF2R, TLR9

## diabetes mellitus type ii; diabetes mellitus, insulin-dependent; diabetes mellitus, type 1; diabetes mellitus, type 2; diabetic nephropathies; diabetic nephropathy
disease cluster belonging to disease group unknown (Genetic Association Database)
Genes: CARS1

## hyperlipidemia, familial combined; insulin resistance; mixed hyperlipidemia
disease cluster belonging to disease group metabolic (Genetic Association Database)
Genes: PPARG

## central nervous system diseases
Genes: APOE

## alcohol dependence, panic disorder without agoraphobia, generalized anxiety disorder, narcolepsy
disease cluster belonging to disease group psych (Genetic Association Database)
Genes: HTR2C

## choroidal neovascularization; retinal drusen; wet macular degeneration
disease cluster belonging to disease group vision (Genetic Association Database)
Genes: BFAR, C2, C3, CFH

## cytomegalovirus infections; kidney diseases
disease cluster belonging to disease group infection (Genetic Association Database)
Genes: IL12B

## hypertension; insulin; metabolic syndrome; hypertriglyceridemia
disease cluster belonging to disease group cardiovascular (Genetic Association Database)
Genes: NOS3

## cataract, presenile
disease cluster belonging to disease group vision (Genetic Association Database)
Genes: GALT

## brain ischemia; hyperhomocysteinemia; intracranial arterial diseases; sinus thrombosis, intracranial; stroke
disease cluster belonging to disease group cardiovascular (Genetic Association Database)
Genes: MTHFR

## coronary disease; coronary heart disease; diabetes mellitus type ii; diabetes mellitus, type 2
disease cluster belonging to disease group cardiovascular (Genetic Association Database)
Genes: APOE, MTHFR, PPARG

## ischemia; reperfusion injury
Genes: MBL2

## chronic renal failure; hypertension; kidney failure, chronic; lupus erythematosus, systemic; lupus nephritis; nephritis sle; systemic lupus erythematosus
disease cluster belonging to disease group renal (Genetic Association Database)
Genes: ACE, AGT, AGTR1

## birth weight; retinopathy of prematurity
disease cluster belonging to disease group metabolic (Genetic Association Database)
Genes: FZD4, IGF1R, NOS3, VEGFA

## pulmonary fibrosis; scleroderma, systemic; systemic scleroderma
disease cluster belonging to disease group cardiovascular (Genetic Association Database)
Genes: IL1A

## diabetes mellitus, type 2; glucose intolerance
disease cluster belonging to disease group metabolic (Genetic Association Database)
Genes: HHEX, IL6, TNMD

## crohn's disease; asthma; malaria
disease cluster belonging to disease group immune (Genetic Association Database)
Genes: ADA, GYPA

## cocarcinogenesis; kidney neoplasms
disease cluster belonging to disease group cancer (Genetic Association Database)
Genes: GSTT1

## carcinoma, papillary; dna damage; neoplasms, radiation-induced; thyroid neoplasm; thyroid neoplasms
disease cluster belonging to disease group cancer (Genetic Association Database)
Genes: ATM, MTF1, TP53, XRCC1, XRCC3

## coronary disease; coronary restenosis; hypertension
disease cluster belonging to disease group cardiovascular (Genetic Association Database)
Genes: EPHX2

## autoimmune diseases; diabetes mellitus, insulin-dependent; diabetes mellitus, type 1
disease cluster belonging to disease group immune (Genetic Association Database)
Genes: PTPN22

## body weight; diabetes mellitus; postoperative complications
disease cluster belonging to disease group unknown (Genetic Association Database)
Genes: TCF7L2

## multiple sclerosis; recurrence
disease cluster belonging to disease group immune (Genetic Association Database)
Genes: BTG1

## systemic lupus erythematosus; nephropathy, iga
disease cluster belonging to disease group immune (Genetic Association Database)
Genes: SCGB1A1

## arthritis, juvenile rheumatoid; chronic childhood arthritis; uveitis
disease cluster belonging to disease group immune (Genetic Association Database)
Genes: HLA-DRB1

